Organism: Mus musculus
Source: Alliance of Genome Resources disease annotations
Evidence codes: IEA electronic annotation

Associated genes (2):
- Itgb2 (integrin beta 2): implicated via orthology, IEA based on ITGB2 (Hsa)
- Itgb2l (integrin beta 2-like): implicated via orthology, IEA based on ITGB2 (Hsa)

Further genes annotated to more specific terms (2):
Fermt3, Rasgrp2

Disease: leukocyte adhesion deficiency
A combined T cell and B cell immunodeficiency that is characterized by defects affecting how white blood cells respond and travel to the site of a wound or infection affecting the immune system.
Identifier: DOID:6612
Synonyms: congenital leukocyte adherence deficiency; Leukocyte-Adhesion Deficiency Syndrome; Leukocyte-Adhesion Deficiency Syndromes
Parent terms: is a autosomal recessive disease; is a combined T cell and B cell immunodeficiency; is a leukocyte disease
Child terms with annotated genes: leukocyte adhesion deficiency 1 (3); leukocyte adhesion deficiency 3 (2)
